R3HDM1
Homo sapiens, miEAA, NPInter mature

microRNAs (40):
hsa-miR-149-3p hsa-miR-181b-5p hsa-miR-181d-5p hsa-miR-18a-3p hsa-miR-1915-3p hsa-miR-2117 hsa-miR-22-3p hsa-miR-26a-1-3p hsa-miR-26a-2-3p hsa-miR-29b-2-5p hsa-miR-3064-3p hsa-miR-3065-3p hsa-miR-30a-3p hsa-miR-30b-3p hsa-miR-30c-1-3p hsa-miR-30d-3p hsa-miR-30e-3p hsa-miR-3143 hsa-miR-3148 hsa-miR-3157-5p hsa-miR-3200-3p hsa-miR-409-5p hsa-miR-4273 hsa-miR-4312 hsa-miR-4327
hsa-miR-450b-3p hsa-miR-493-3p hsa-miR-494-3p hsa-miR-502-3p hsa-miR-505-3p hsa-miR-518a-3p hsa-miR-518c-3p hsa-miR-526b-3p hsa-miR-527 hsa-miR-543 hsa-miR-570-3p hsa-miR-630 hsa-miR-6504-3p hsa-miR-9-5p hsa-miR-942-5p
